microRNA set: MED11
Species: Homo sapiens
Database: miEAA, miRTarBase mature

microRNAs (5):
hsa-miR-3157-5p, hsa-miR-16-5p, hsa-miR-15a-5p, hsa-miR-195-5p, hsa-miR-15b-5p
